Chondrodysplasia
Homo sapiens, Enrichr library Rare Diseases AutoRIF ARCHS4 Predictions

Set type: genes associated with a disease
Resource: https://amp.pharm.mssm.edu/geneshot/

Genes (200):
A2M, ABL1, ACO1, ACTN4, ADAM9, ADAMTS2, ADCY6, ADGRA2, AGT, ALB, ALDH4A1, AMBP, ANG, ANGPTL2, ANO6, AOX1, APOC4-APOC2, APOH, ARHGAP35, ARHGEF17, ASGR2, ATRN, BCAR1, BMP1, BOK,
C1R, C1S, C3, C4A, C4B, CALD1, CD151, CD276, CD81, CDC42BPB, CDC42EP1, CERS2, CFB, CFH, CFI, CHPF, CHPF2, CKAP4, CLIC4, CNOT12, COL16A1, COL18A1, COL5A1, COL5A2, COL6A1,
COL6A2, CPB2, CTNNA1, CTNND1, CYB5R3, DAG1, DDR2, EFEMP2, EHD2, EMILIN1, EPAS1, EPHX1, EVC, EXT1, EXT2, F11, F2, FBN1, FGA, FGB, FGL1, FKBP10, FKBP9, FN1, FNDC3B,
FSTL1, GANAB, GAS6, GJB1, GNA11, GNG12, GPC1, GPR107, H6PD, HDLBP, HEG1, HPN, HPR, HTRA1, IGFBP4, IL13RA1, IL6ST, ITGAV, ITGB1, ITGB5, ITIH1, ITIH3, JCAD, KANK2, KDELR2,
KIF1C, KIRREL1, LAMB1, LAMB2, LAMC1, LAMP1, LRP1, LRP5, LTBP2, MAT1A, MGAT4B, MMP14, MOGS, MRC2, MST1, MTARC2, MXRA7, MXRA8, MYO1B, MYO1C, MYO1D, NAGLU, NBL1, NDST1, NECTIN2,
NFE2L1, NIBAN2, NID1, NOMO1, NOMO2, NR1H4, NUCB1, OAF, ORM2, OSMR, P4HB, PAH, PARVA, PC, PDGFRB, PLOD1, PLOD2, PLOD3, PLXNB2, POFUT2, POR, PROC, PROS1, PTK7, PTPRK,
PTTG1IP, PXDC1, PXDN, RAB11FIP5, RARRES2, RRBP1, SCARB2, SCARF2, SDC2, SDF4, SEC16B, SEC61A1, SELENON, SELENOP, SEPTIN10, SERINC2, SERPINA1, SERPINA5, SERPINF1, SERPINF2, SERPING1, SERPINH1, SH3BP4, SH3PXD2A, SH3PXD2B,
SLC12A4, SLC2A2, SLC39A14, SLC39A7, SLC4A2, SNX33, SORBS3, SPARC, SPSB1, STEAP3, SURF4, TEAD1, TF, TIMP2, TMEM63B, TNS2, TNS3, TRAM2, TSPAN9, UGT2B7, VASN, VTN, YAP1, ZC3H7B, ZDHHC5
